glucuronate-2-sulfatase activity (GO:0015024)
Mus musculus, miEAA, GO Annotations indirect mature

microRNAs (3):
- mmu-miR-186-5p
- mmu-miR-511-3p
- mmu-miR-871-5p
